Achalasia
Homo sapiens, DisGeNET, all sources

UMLS: C1321756
Class: Disease or Syndrome

Score below 0.1, mostly text-mined (40):
NPNT, FUT3, POMC, AAAS, HLA-DQA1, HLA-DQB1, HLA-DRB1, KIT, NOS1, RET, TNF, TP53, WNT2, PTPN22, RBM45, AGA, CALR, CCK, ECI1, GUCY1A1, IL10, IL13, LTA, MMP2, MMP9,
NOS3, SERPINE1, SERPINB2, POLG, RNASE2, S100A1, S100B, VIPR1, CRLF1, PNMA2, IL22, IL23A, TWNK, ISLR2, MIR130A
